Relations of Homo sapiens MOCS2 in curated interaction databases, through Pathway Commons

MOCS2 interacts with ABCF3 (IntAct/HPRD) [PMID 16169070]; ARPC5 (HPRD) [PMID 15073332]; CBL (BioGRID) [PMID 36470425]; CCDC134 (BioGRID) [PMID 35831314]; CRYBB1 (BioGRID) [PMID 33961781]; DUSP12 (BioGRID) [PMID 35831314]; DYNLT1 (BioGRID) [PMID 26638075]; EFTUD2 (BioGRID) [PMID 28515276]; FANCM (IntAct/BioGRID) [PMID 28514442, 33961781]; GSTT2B (BioGRID) [PMID 33961781]; IPO13 (BioGRID) [PMID 35271311]; KRAS (IntAct/BioGRID) [PMID 25640309]; MAP2K7 (BioGRID) [PMID 35271311]; MAX (BIND) [PMID 12808131]; MYC (BIND) [PMID 12808131]; PLEKHA4 (BioGRID) [PMID 31091453]; RPL9 (IntAct/HPRD) [PMID 16169070]; RPL9P7 (IntAct/HPRD) [PMID 16169070]; RPL9P8 (IntAct/HPRD) [PMID 16169070]; RPP25 (BioGRID) [PMID 33961781]; STK11 (IntAct/BioGRID) [PMID 25640309]; TCTE1 (IntAct) [PMID 26638075]; TOP3B (BioGRID) [PMID 33961781]; TRIM67 (BioGRID) [PMID 36215168]; VIRMA (BioGRID) [PMID 29507755].
MOCS2 interacts with WWC1 (BioGRID) [PMID 33961781]; YTHDC1 (BioGRID) [PMID 34048709].